mmu00512 O Glycan biosynthesis
Mus musculus, miEAA, miRWalk Pathways mature

microRNAs (10):
mmu-miR-301b-3p, mmu-miR-19b-3p, mmu-miR-136-5p, mmu-miR-297a-5p, mmu-miR-7b-5p, mmu-miR-26a-5p, mmu-miR-324-3p, mmu-miR-9-5p, mmu-miR-34b-5p, mmu-miR-30e-5p
